SPINK4 (Homo sapiens): relations recorded in MSigDB transcription factor motif sets

SPINK4 has its expression controlled by GATA1; GATA6; MECOM.